microRNA set: Bcl11a
Species: Mus musculus
Database: miEAA, miRTarBase mature

microRNAs (1):
- mmu-miR-340-5p
